Phenotype: oxidative stress resistance: decreased
Species: Nakaseomyces glabratus CBS 138
Database: Candida Genome Database phenotype annotations
Description: The level of resistance to oxidative stress.
Child terms with annotated genes: oxidative stress resistance: decreased (hydrogen peroxide) (28); oxidative stress resistance: decreased (menadione) (7); oxidative stress resistance: decreased (1,1'-azobis(N,N-dimethylformamide)) (1); oxidative stress resistance: decreased (benzoquinone) (1)

Genes whose perturbation gives this phenotype (9):
- ADA2 (chromatin-binding transcription regulator ADA2): null, haploid, classical genetics PMID:36715154
- ADA3: null, haploid, classical genetics PMID:36715154
- CTA1 (catalase A): null, haploid, classical genetics, hydrogen peroxide 5 mM PMID:37105080; null, haploid, classical genetics, 5 mM H2O2 PMID:19811500
- GCN5 (histone acetyltransferase GCN5): null, haploid, classical genetics PMID:36715154
- GSH2 (glutathione synthase): null, haploid, classical genetics, hydrogen peroxide 5 mM PMID:37105080
- HTZ1 (histone H2AZ): null, haploid, classical genetics PMID:38743788
- SGF73 (deubiquitination module subunit SGF73): null, haploid, classical genetics, hydrogen peroxide (5 mM) or menadione (0.15 mM) PMID:37844959
- TRR2 (thioredoxin-disulfide reductase TRR2): null, haploid, classical genetics, hydrogen peroxide 2 mM PMID:37105080
- TRX2 (thioredoxin TRX2): null, haploid, classical genetics, hydrogen peroxide 2 mM PMID:37105080

Further genes annotated to more specific terms (30):
- AP1
- ATG1 (serine/threonine protein kinase ATG1)
- BRE1 (E3 ubiquitin-protein ligase BRE1)
- CCC2 (Cu(2+)-transporting P-type ATPase CCC2)
- DTR1 (Dtr1p)
- ERG6 (sterol 24-C-methyltransferase)
- FET3 (ferroxidase FET3)
- FLR1 (MFS transporter)
- FTR1 (high-affinity iron permease FTR1)
- GCN2 (serine/threonine-protein kinase GCN2)
- GCN4 (amino acid starvation-responsive transcription factor GCN4)
- HOG1 (mitogen-activated protein kinase HOG1)
- MSN2 (stress-responsive transcriptional activator MSN2)
- MSN4 (stress-responsive transcriptional activator MSN4)
- NOX1
- NTH1
- ORI1
- PST2
- RAD6 (E2 ubiquitin-conjugating protein RAD6)
- RSC3 (Rsc3p)
- RSC30 (Rsc30p)
- SKN7 (kinase-regulated stress-responsive transcription factor SKN7)
- STB5 (Stb5p)
- TOG1
- TPS2 (trehalose-phosphatase TPS2)
- UBP10 (ubiquitin-specific protease UBP10)
- VPS15 (ubiquitin-binding serine/threonine protein kinase VPS15)
- VPS34 (phosphatidylinositol 3-kinase VPS34)
- YBP1 (Ybp1p)
- YFH1 (ferroxidase)
